Paracoccidioidomycosis
Homo sapiens, DisGeNET, all sources

UMLS: C0030409
Class: Disease or Syndrome

Score below 0.1, mostly text-mined (50):
IFNG, IL10, TNF, CD40LG, CTLA4, HSPD1, IL4, S100A10, EXOSC3, APOA2, STS, TSPO, CD28, CHRM3, FCGR2A, G6PD, GPI, GSR, HLA-DRB1, ICAM1, IL12B, IL12RB1, IL17A, LGALS3, NOS2,
NOTCH1, OPRM1, SFTPD, STAT3, STAT4, TLR3, TLR5, TPI1, VDR, CHST3, TUBA1B, IL37, PYCARD, CD209, HSPA14, IL23A, YTHDF1, NLN, CLEC7A, LPAL2, IL33, OPN4, NLRP3, RBM45, IL23R
